decreased airway resistance
Mus musculus (genes given as human orthologs), Harmonizome dataset MPO Gene-Phenotype Associations

reduced opposition to flow of air caused by the forces of friction, measured as the ratio of driving pressure to the rate of air flow (Mammalian Phenotype Ontology, MP_0010936)

Link: http://www.informatics.jax.org/searches/Phat.cgi?id=MP:0010936
Set type: phenotype
Association: gene-phenotype associations from phenotyping studies of knockout mice
Measurement: association by various assays depending on phenotype

Genes (7):
CBY1 CCR4 CLCA1 LAMC2 NCF1 NPSR1 PLA2G4A
